Organism: Homo sapiens
Source: ChEA3 tissue library, colon
Content: genes co-expressed with the factor in samples of this tissue

Co-expressed genes (300):
TET1P1, CUBNP1, C16orf82, RP11-329N22.2, SOX5P1, RP4-614C10.4, RP11-62L10.1, OR4A2P, TRIM49, CLLU1, OR10AE1P, CDK4P1, DRC7, RP11-589F4.2, PRAMEF2, OR4C2P, RP11-252C24.2, SPAM1, BPIFC, LINC02898, RPS3AP30, RP11-312B18.1, MTND5P33, RPS5P7, MTCO3P21,
AMER3, OR9N1P, RP5-828K20.1, ZNF385D, TEX26, CES1P2, OR8B6P, CTD-2062F14.2, SLC35G4, GRM7, SLC30A8, CTSLP2, KCNH5, TMPRSS11F, OR10K1, RP11-296C13.1, MARK2P4, JAKMIP2, CALCR, TRIM64DP, TMEM232, NTRK3, TRIM49D2, OR9S24P, OR11Q1P,
RP11-43A1.1, RP13-177J6.4, NMNAT1P1, OR5BS1, MSANTD2P1, C1orf146, BTBD7P1, GPR33, RP11-179A10.2, HTRA4, ZNF285, RP11-429A20.2, INTS4P1, LRRC72, AF241726.2, ADAM29, RP11-465I4.3, RARRES2P3, VN1R8P, RP5-1158E12.2, RP11-159K7.1, EI24P2, RP4-669B10.6, GBP1P1, CTC-320C6.1,
CDH12, HSPE1P23, OR7A5, CD300LD, USH2A, AL357140.1, AP000860.2, FCF1P3, RP11-547L9.1, RP3-428A13.1, CNTN6, RP11-409K15.1, KCNU1, CASP14, KIF18BP1, ADCY8, RP11-368M16.3, CNBD1, CTD-2552B11.3, LINGO2, CTB-23I7.1, RP11-313I2.13, ANKRD20A8P, CYCSP28, RP11-366L18.1,
AC013470.8, RP13-235E23.1, RP11-40H19.1, RP11-301G23.1, NOPCHAP1, SEL1L2, CCDC169, ACADL, SERPINB13, CTB-179I1.1, OR51N1P, RP11-116B13.1, GUCY2F, LSM3P5, DPRXP2, ZNF234, PA2G4P1, SRRM1P2, RP11-642E20.2, ZNF780A, TCAF2, CADM2, AL356289.1, RP11-681L4.2, ABRA,
RP11-126M14.1, SRD5A1, RP11-515C16.7, CYCTP, AC109344.1, RP11-402K9.1, SPA17P1, CYLC2, GPR137C, SLITRK5, RP11-526D8.7, HMGB3P14, RP11-20E23.1, RP11-385M4.3, RPL7P46, RP11-345I18.4, KRT18P59, TMEM247, GRM6, RP11-864N7.1, CACNB4, SLC6A15, RP11-358L22.2, RGSL1, RP11-451G4.2,
ZSWIM5P3, RP1-253B10.2, HMGB3P17, RP11-1113C11.2, FBXO15, RP11-101B14.1, TOGARAM2, RP11-628J14.1, RP3-388M5.8, UNC45B, MTND1P3, ZKSCAN3, RP11-400G3.3, AC135999.2, KARS1P3, UNC13C, SLC1A6, ACTBP12, RP11-484L7.1, RP11-793H13.12, CRISP1, KIR3DX1, RPL21P121, RP11-707M1.1, CTC-447K7.1,
OLAH, RP11-336F14.1, ZNF493, CFAP251, RP11-346I3.2, PCDHA4, PRUNE1P1, RP11-4M23.7, ATP6V1G1P7, RP11-386I23.1, TYR, RP4-673D20.3, RP11-574M7.1, CHRNB4, LRRC69, RP11-241F15.3, LECT2, FYB2, CTD-2299E8.1, RP3-514P16.1, RP1-217P22.2, MTCO1P43, LCMT2, YWHAQP5, C9orf153,
CHRM5, ZP2, AC005033.6, KRTAP9-6, ABCC9, DEFB118, LPAL2, AMMECR1LP1, HECW1, RP11-436P7.1, L2HGDH, AC097533.1, MROH9, EPPIN, IL1RAPL2, TRPM8, CT45A2, MCHR2, OR4A46P, CRB1, TEX35, CNTNAP4, STK31, RPS4XP5, RP11-507D14.4,
CCND3P2, ANKRD20A3P, AGBL1, ZC3H11D, FGF13, TPH2, FTLP4, FAM9C, RP1-21P18.1, RP11-68D16.1, ANKRD26P2, SSX6P, ERVW-1, MTND5P25, NTF6B, APOOP5, Z95704.3, SPTLC3, RP11-478H16.1, MRPS18BP1, RP11-531F16.3, TPTE2P2, TMPRSS11B, NEK5, SDAD1P2,
CA14, EFL1P2, C2CD3, RP1-300I2.2, SLC12A3, EFHC1, GRIK2, RP11-484L7.2, TECRL, AP003068.18, RP11-304C12.4, A4GNT, TRAPPC3L, OPHN1, AOX3P, CFAP69, EML6, RPL22P19, CTD-2206N4.4, CTCFL, SLCO1A2, C2orf81, TP63, ORC6, SSX13P,
ANGPT4, TAFA4, OCM2, PARP15, AC151960.1, RP11-54P19.1, MCF2L2, TBC1D7, MTND4P2, AC000367.1, FRG2JP, NIM1K, KCNA7, ATG4AP1, SCRG1, RP11-203I2.2, RP11-134E15.1, AKR1B15, WDR17, ZIK1P1, COL19A1, IQCF1, OFCC1, AC010091.1, PLA2G2C

Transcription factor: ZMAT4 (zinc finger matrin-type 4)
